GO term: primary spermatocyte growth
Species: Rattus norvegicus
Database: Gene Ontology annotations
Description: The phase of growth and gene expression that male germ cells undergo as they enter the spermatocyte stage. The cells grow in volume and transcribe most of the gene products needed for the morphological events that follow meiosis.
Identifier: GO:0007285
Parent terms: is a developmental process involved in reproduction; is a developmental cell growth; part of spermatogenesis
Aspect: biological process
Evidence codes: IMP mutant phenotype

Genes annotated directly (1):
- Shbg (sex hormone binding globulin): involved in, IMP PMID:15215204
